# TEBUFENOZIDE

Organism: Homo sapiens
Source: Probes & Drugs

Targets (10):
- USP-1: biochemical pActivity 8.0
- ABCB1 (ATP binding cassette subfamily B member 1): cellular pActivity 4.67
- CSECR-B1: biochemical pActivity 8.9
- ECR: biochemical pActivity 7.6
- RXR: biochemical pActivity 4.0
- CSUSP: biochemical pActivity 8.9
- USP: biochemical pActivity 4.66
- LDUSP: biochemical pActivity 5.6
- LDECR-A: biochemical pActivity 5.6
- CYP3A4 (cytochrome P450 family 3 subfamily A member 4): biochemical pActivity 5.4
